Organism: Rattus norvegicus
Source: Rat Genome Database disease ontology annotations
Evidence codes: ISO sequence orthology

Genes annotated directly (1):
- Traip (TRAF-interacting protein): ISO from OMIM; ISO from ClinVar PMID:17576681

Disease: Seckel syndrome 9
A Seckel syndrome that has material basis in homozygous mutation in the TRAIP gene on chromosome 3p21.
Identifier: DOID:0070005
Synonyms: SCKL9
Parent terms: is a Seckel syndrome
